Organism: Homo sapiens
Source: Harmonizome dataset GO Molecular Function Annotations 2023
Set type: molecular function
Association: gene-molecular function associations from curated gene annotations
Measurement: association by literature curation

Genes (76):
ASIC1, ASIC2, ASIC4, ASIC5, CCDC51, CHRFAM7A, CHRNA1, CHRNA10, CHRNA2, CHRNA3, CHRNA4, CHRNA5, CHRNA6, CHRNA7, CHRNA9, CHRNB1, CHRNB2, CHRNB3, CHRNB4, CHRND, CHRNE, CHRNG, CLU, GRIK1, GRIK2,
GRIK3, GRIK4, GRIK5, HTR3A, HTR3B, HTR3C, HTR3D, HTR3E, KCNA10, KCNE2, KCNH2, KCNH6, KCNH7, KCNJ1, KCNJ10, KCNJ12, KCNJ13, KCNJ14, KCNJ15, KCNJ16, KCNJ18, KCNJ2, KCNJ3, KCNJ4, KCNJ5,
KCNJ6, KCNJ8, KCNJ9, KCNK1, KCNK6, KCNN1, KCNN2, KCNN3, MCOLN1, P2RX1, P2RX2, P2RX3, P2RX4, P2RX5, P2RX6, P2RX7, SCNN1A, SCNN1B, SCNN1D, SCNN1G, SHROOM2, TPCN1, TPCN2, TRPM4, TRPM5,
TRPM8

Gene list: ligand-gated monoatomic cation channel activity
Link: http://amigo.geneontology.org/amigo/term/GO:0099094
